Organism: Homo sapiens
Source: Enrichr library PFOCR Pathways 2023
Set type: genes read from a pathway figure of a published paper
Resource: https://pfocr.wikipathways.org/

Genes (10):
ADO, ADSS2, CIT, CS, EDA, GLUL, MAL, MALL, ME1, ME2

Gene list: PMC5519011 F3
Study: PMC5519011
